GO term: eye photoreceptor cell differentiation
Species: Mus musculus
Database: Gene Ontology annotations
Description: The process in which a relatively unspecialized cell acquires the specialized features of a photoreceptor cell, as found in the eye, the primary visual organ of most organisms.
Identifier: GO:0001754
Parent terms: is a photoreceptor cell differentiation; part of eye morphogenesis
Child terms with annotated genes: eye photoreceptor cell development (46); eye photoreceptor cell fate commitment (3); camera-type eye photoreceptor cell differentiation (41)
Aspect: biological process
Evidence codes: IMP mutant phenotype; ISO sequence orthology

Genes annotated directly (3):
- Ppp2r3a (protein phosphatase 2, regulatory subunit B'', alpha): involved in, ISO
- Agtpbp1 (ATP/GTP binding protein 1): involved in, IMP PMID:16465590
- Stat3 (signal transducer and activator of transcription 3): acts upstream of or within, IMP (occurs in retina; results in acquisition of features of retinal rod cell) PMID:15207851

Further genes annotated to more specific terms (60):
- Ahi1 (Abelson helper integration site 1)
- Alms1 (ALMS1, centrosome and basal body associated)
- Bbs10 (Bardet-Biedl syndrome 10)
- Bbs4 (Bardet-Biedl syndrome 4)
- Bhlhe23 (basic helix-loop-helix family, member e23)
- Cabp4 (calcium binding protein 4)
- Casz1 (castor zinc finger 1)
- Ccdc66 (coiled-coil domain containing 66)
- Cep290 (centrosomal protein 290)
- Cfh (complement component factor h)
- Cnga3 (cyclic nucleotide gated channel alpha 3)
- Crb1 (crumbs family member 1, photoreceptor morphogenesis associated)
- Crb2 (crumbs family member 2)
- Dio3 (deiodinase, iodothyronine type III)
- Dscam (DS cell adhesion molecule)
- Dzank1 (double zinc ribbon and ankyrin repeat domains 1)
- Fscn2 (fascin actin-bundling protein 2)
- Gnat1 (G protein subunit alpha transducin 1)
- Gnat2 (G protein subunit alpha transducin 2)
- Gngt1 (guanine nucleotide binding protein (G protein), gamma transducing activity polypeptide 1)
- Hcn1 (hyperpolarization activated cyclic nucleotide gated potassium channel 1)
- Ihh (Indian hedgehog)
- Mfrp (membrane frizzled-related protein)
- Mir124a-1 (microRNA 124a-1)
- Mir124a-2 (microRNA 124a-2)
- Mir182 (microRNA 182)
- Mir183 (microRNA 183)
- Mir96 (microRNA 96)
- Naglu (alpha-N-acetylglucosaminidase (Sanfilippo disease IIIB))
- Ndp (Norrie disease (pseudoglioma) (human))
- Nr2e3 (nuclear receptor subfamily 2, group E, member 3)
- Nrl (neural retina leucine zipper gene)
- Ntrk2 (neurotrophic tyrosine kinase, receptor, type 2)
- Olfm3 (olfactomedin 3)
- Otx2 (orthodenticle homeobox 2)
- Pax6 (paired box 6)
- Pde6c (phosphodiesterase 6C, cGMP specific, cone, alpha prime)
- Pdgfb (platelet derived growth factor subunit B)
- Prdm1 (PR domain containing 1, with ZNF domain)
- Prkci (protein kinase C, iota)
- Prom1 (prominin 1)
- Ptn (pleiotrophin)
- Rdh13 (retinol dehydrogenase 13 (all-trans and 9-cis))
- Rom1 (rod outer segment membrane protein 1)
- Rorb (RAR-related orphan receptor beta)
- Rp1 (retinitis pigmentosa 1 (human))
- Rpgr (retinitis pigmentosa GTPase regulator)
- Rpgrip1 (retinitis pigmentosa GTPase regulator interacting protein 1)
- Samd11 (sterile alpha motif domain containing 11)
- Samd7 (sterile alpha motif domain containing 7)
- Sdk2 (sidekick cell adhesion molecule 2)
- Slc4a7 (solute carrier family 4, sodium bicarbonate cotransporter, member 7)
- Sox8 (SRY (sex determining region Y)-box 8)
- Sox9 (SRY (sex determining region Y)-box 9)
- Th (tyrosine hydroxylase)
- Thy1 (thymus cell antigen 1, theta)
- Trpm1 (transient receptor potential cation channel, subfamily M, member 1)
- Ttc8 (tetratricopeptide repeat domain 8)
- Tulp1 (TUB like protein 1)
- Vegfa (vascular endothelial growth factor A)
